Organism: Homo sapiens
Source: Human Phenotype Ontology gene annotations

Genes with this phenotype in their diseases (2):
- RNU4ATAC (RNA, U4atac small nuclear): Microcephalic osteodysplastic primordial dwarfism types I and III (ORPHA:2636, very frequent)
- WNT7A (Wnt family member 7A): phocomelia, Schinzel type (OMIM:276820, very frequent); Fuhrmann syndrome (OMIM:228930, frequent)

Further genes annotated to more specific terms (78):
TRPV6, IFNGR1, UBAP2L, SLC13A1, CAMK2A, COMP, SERPINH1, POC1A, BHLHA9, MBTPS1, IFT54, GDF5, RTL1, CHST3, TRAPPC2, SLC10A7, COL9A1, TAPT1, NANS, CCN6, RSPRY1, MEG3, IDUA, TRPV4, RAB34,
SHOX, GNPNAT1, AMMECR1, FN1, SLC31A1, CCN2, SLC26A2, COL11A1, RUNX2, AIFM1, MIR140, FGFR3, CHD4, DLK1, TNFRSF11A, SUCLG1, PRG4, MTX2, CTC1, PEX5, SALL4, MTHFS, TBX4, TBX15, SLC39A13,
LBR, ALG12, IHH, CFAP410, RAD21, CPLANE1, IFT140, BNIP1, MMP9, PTBP1, AGPS, PUF60, FLNB, TMEM67, POLR3A, BMPR1B, POP1, EXOC6B, COL2A1, TONSL, B3GALT6, XYLT1, DDRGK1, PIK3C2A, TGDS,
ARID2, CANT1, MATN3

Phenotype: Aplasia/hypoplasia of the femur
Absence or underdevelopment of the femur.
Identifier: HP:0005613
Synonyms: Absent/small thighbone; Absent/underdeveloped thighbone; Hypoplastic to absent femora; Hypoplastic/aplastic femora
Parent terms: is a Abnormal femur morphology; is a Aplasia/hypoplasia involving bones of the lower limbs
Child terms with annotated genes: Short femur (33); Aplasia/Hypoplasia involving the femoral head and neck (52)
